Drosophila hawaiiensis: curated Gene Ontology annotations
Source: UniProt-GOA
Evidence codes: ISS sequence or structural similarity

alcohol dehydrogenase (NAD+) activity (molecular function, GO:0004022)
- Adh (Alcohol dehydrogenase): enables, ISS
